Organism: Rattus norvegicus
Source: Alliance of Genome Resources disease annotations
Evidence codes: IEA electronic annotation

Associated genes (1):
- Tgfbi (transforming growth factor, beta induced): implicated via orthology, IEA based on TGFBI (Hsa)

Disease: granular corneal dystrophy 1
A granular corneal dystrophy that is characterized by recurrent erosions and gray crumb-like opacification located in the cornea, proteinaceous rock candy-like deposits in the anterior stroma and subepithelium, and progressive vision loss later in life as deposits move into the central vision, and has material basis in autosomal dominant inheritance of heterozygous mutation of transforming growth factor beta-induced gene located in chromosome 5q31.1, which encodes keratoepithelin. Abnormalities lead to increased protein deposition and disruption of the corneal surface.
Identifier: DOID:0080530
Synonyms: CDGG1; corneal dystrophy granular type; Corneal dystrophy punctate or nodular; GCD1; Granular Corneal Dystrophy, Type I; Groenouw type I corneal dystrophy
Parent terms: is a granular corneal dystrophy
